# prostaglandin D receptor activity

Organism: Canis lupus familiaris
Source: Gene Ontology annotations
Aspect: molecular function
Evidence codes: IBA biological aspect of ancestor; IEA electronic annotation

Combining with prostaglandin D (PGD(2)) to initiate a change in cell activity.

Genes annotated directly (2):
- PTGDR (prostaglandin D2 receptor): enables, IEA; IBA
- PTGDR2 (prostaglandin D2 receptor 2): enables, IBA; IEA

Identifier: GO:0004956
Synonyms: PGD(2) receptor activity
Parent terms: is a prostaglandin receptor activity
